# regulation of single-species biofilm formation

Organism: Candida albicans SC5314
Source: Gene Ontology annotations
Aspect: biological process
Evidence codes: IMP mutant phenotype

Any process that modulates the frequency, rate or extent of single-species biofilm formation.

Genes annotated directly (3):
- CAC1: acts upstream of or within, IMP PMID:36855815
- CAC2 (Cac2p): acts upstream of or within, IMP PMID:36855815
- YCK2 (serine/threonine protein kinase): acts upstream of or within, IMP PMID:29107946

Further genes annotated to more specific terms (36):
BRG1 GCN4 MKC1 CHK1 TPK1 WOR1 BCR1 CST5 TEC1 CAS4 GTR1 RME1 CYR1 SRB9 RAS1 TYE7 TAF14 MFA1 STE2 NDT80 TPK2 KIC1 MED20 CSR1 CZF1
CPH1 ZCF32 IRA2 CBK1 ROB1 MSB2 RHB1 CRZ2 MOB2 SOH1 EFG1

Identifier: GO:1900190
Parent terms: is a regulation of cellular process
Regulates: regulates single-species biofilm formation
Child terms with annotated genes: negative regulation of single-species biofilm formation (2); positive regulation of single-species biofilm formation (12); regulation of single-species biofilm formation in or on host organism (1); regulation of single-species biofilm formation on inanimate substrate (34)
